Disease: schizencephaly
Species: Homo sapiens
Database: GenCC gene-disease validity submissions
Identifier: MONDO:0010011

Genes (1):
- EMX2 (empty spiracles homeobox 2): moderate (autosomal dominant, Ambry Genetics); limited (autosomal dominant, ClinGen) PMID:8528262 PMID:9359037; limited (unknown, Labcorp Genetics (formerly Invitae)) PMID:8528262 PMID:9153481; moderate (autosomal dominant, PanelApp Australia) PMID:8528262 PMID:9153481

Shown not to apply (1):
- EMX2 : disputed evidence (autosomal dominant, G2P) PMID:8528262 PMID:9153481
